Organism: Drosophila melanogaster
Source: FlyEnrichr library GO Biological Process 2018
Set type: genes annotated to a Gene Ontology biological process

Genes (15):
CG14891 CG15056 Egfr twe bol Cdk1 CycB Cdk2 spi stg Myt1 Skp2 CG5003 CG5921 pelo

Gene list: cell cycle G2/M phase transition (GO:0044839)
